Organism: Mus musculus
Source: miEAA, miRWalk GO mature

microRNAs (19):
- mmu-let-7b-5p
- mmu-miR-136-5p
- mmu-miR-15a-5p
- mmu-miR-181a-5p
- mmu-miR-190a-5p
- mmu-miR-19b-3p
- mmu-miR-223-3p
- mmu-miR-23a-3p
- mmu-miR-23b-3p
- mmu-miR-26a-5p
- mmu-miR-297a-5p
- mmu-miR-30e-5p
- mmu-miR-340-5p
- mmu-miR-362-5p
- mmu-miR-425-5p
- mmu-miR-541-5p
- mmu-miR-758-3p
- mmu-miR-7b-5p
- mmu-miR-9-5p

microRNA set: GO0043484 regulation of rna splicing
